# Unwinding of DNA

Organism: Homo sapiens
Source: Harmonizome dataset Reactome Pathways 2014
Set type: pathway

Genes (11):
- CDC45 (cell division cycle 45)
- GINS1 (GINS complex subunit 1)
- GINS2 (GINS complex subunit 2)
- GINS4 (GINS complex subunit 4)
- MCM2 (minichromosome maintenance complex component 2)
- MCM3 (minichromosome maintenance complex component 3)
- MCM4 (minichromosome maintenance complex component 4)
- MCM5 (minichromosome maintenance complex component 5)
- MCM6 (minichromosome maintenance complex component 6)
- MCM7 (minichromosome maintenance complex component 7)
- MCM8 (minichromosome maintenance 8 homologous recombination repair factor)

Link: http://www.reactome.org/PathwayBrowser/#/R-HSA-176974
